# kainate selective glutamate receptor complex (GO:0032983)

Organism: Mus musculus
Source: miEAA, GO Annotations indirect mature

microRNAs (29):
- mmu-let-7b-5p
- mmu-miR-100-5p
- mmu-miR-148a-3p
- mmu-miR-148b-3p
- mmu-miR-152-3p
- mmu-miR-1960
- mmu-miR-26a-5p
- mmu-miR-301b-3p
- mmu-miR-3082-3p
- mmu-miR-329-3p
- mmu-miR-362-3p
- mmu-miR-3969
- mmu-miR-425-5p
- mmu-miR-466d-5p
- mmu-miR-466f-3p
- mmu-miR-466i-3p
- mmu-miR-466i-5p
- mmu-miR-466k
- mmu-miR-466l-5p
- mmu-miR-466m-3p
- mmu-miR-466n-3p
- mmu-miR-466o-3p
- mmu-miR-466q
- mmu-miR-676-3p
- mmu-miR-677-5p
- mmu-miR-7b-5p
- mmu-miR-9-5p
- mmu-miR-99a-5p
- mmu-miR-99b-5p
